# GOMF_LNCRNA_BINDING

Organism: Mus musculus
Source: MSigDB 2026.2.Mm, GO molecular function

lncRNA binding

Members (41):
Nono, Sugt1, Brd3, Sirt6, Mir701, Kdm1a, Ppargc1a, Pdia3, Ctbp1, Hnrnpk, Smarca4, Eef2, Csde1, Celf1, Hspa8, Klf4, Ddx17, Rad21, Ezh2, Dnmt1, Pou1f1, Pcbp2, Atp2a2, Yy1, Elavl1,
Ppme1, Dhx36, Wdr82, Dnmt3b, Rbm33, Mir7-2, Stat3, Mir7-1, Pum2, Hadhb, Dnmt3a, Usp17la, Celf2, Suz12, Mir671, Hnrnpu

Exact source: GO:0106222
